Organism: Homo sapiens
Source: Harmonizome dataset NURSA Protein Complexes
Set type: protein complex
Association: protein-protein complex associations by identification of protein in complex recovered using IP-MS
Measurement: protein complex by immuno-precipitation followed by mass spectrometry

Genes (193):
ACTC1 ACTG1 ACTG2 ACTL6A AHNAK ANXA2 ARFGAP2 ARHGEF2 ARMC3 B3GLCT C4B CAPRIN1 CCT2 CCT3 CCT5 CCT6A CCT7 CDC37 CEP170 CHUK CKAP5 CLASP1 CLASP2 CLTC CNOT1
CNOT10 CNOT11 CNOT12 CNOT2 CNOT3 CNOT7 CNOT9 COPZ1 CPD CUL2 CUL5 DCD DDB1 DDIT4 DDX17 DDX3X DDX3Y DDX41 DDX5 DIAPH1 DIAPH3 DLAT DLST DNM2 DSP
EEF1A1 EEF1A2 EEF1G EIF2AK4 EIF2S1 EIF4A2 EIF4ENIF1 EIF4G1 EIF4G3 EPRS1 ETV6 EXOSC10 EXOSC6 FIS1 FKBP15 FKBP5 FLNA GAK GAPVD1 GCN1 GIGYF2 GTF2I GTF2IRD1 HAUS6 HDAC2
HDLBP HLTF HNRNPK HNRNPM HNRNPU HRNR HSP90AA1 HSP90AB1 HSP90B1 HSPA1B HSPA1L HSPA2 HSPA5 HSPA6 HSPA8 HSPB1 HSPD1 IARS1 IKBKB IKBKG INF2 IQGAP1 KARS1 KIF11 KIF14
LARS1 LMNA LRRC40 MAP2K2 MAP4 MAP7 MARS1 MATR3 MGA MKI67 MRTFA MYH9 NCOA6 NDRG1 NGLY1 NUMA1 NUP214 OGDH OR1L1 PABPC1 PATL1 PCBP1 PCBP2 PCBP3 PCMT1
PDXDC1 PFKP PHLPP2 PITHD1 PLIN3 PLOD1 PLOD3 POLDIP3 PPP1R12A PRKD2 PSME3 PUM1 PUM2 QARS RARS1 RBBP7 RFC1 RFC4 RIN1 RPL11 RPL23A RPL7 RPLP0 RPS18 RPS3
RRM2 RRN3 RUVBL1 RUVBL2 SCYL2 SEC16A SEPTIN2 SEPTIN9 SF3B1 SF3B3 SFPQ SLTM SMARCC2 SPACA7 SPAG5 TANC1 TARDBP TBR1 TOP2A TOP2B TPR TRIP11 TRIP13 TRMT1 TUBA1B
TUBA1C TUBA3E TUBA4A TUBB TUBB2A TUBB4B TUBB6 TXN U2AF1 UBA52 UBAP2L VIM WDR48 WNK1 WTAP XRCC6 YWHAG ZNF598

Gene set: BL2683 (PHLPP2)
